Disease: Kenny-Caffey syndrome type 2
Species: Mus musculus
Database: Alliance of Genome Resources disease annotations
Description: A Kenny-Caffey syndrome that has material basis in heterozygous mutation in the FAM111A gene on chromosome 11q12.
Identifier: DOID:0080723
Synonyms: autosomal dominant Kenny-Caffey syndrome; dwarfism, cortical thickening of tubular bones, and transient hypocalcemia; KCS2; Kenny-Caffey syndrome 2; Kenny syndrome
Parent terms: is a Kenny-Caffey syndrome; is a autosomal dominant hypocalcemia; is a Dwarfism
Evidence codes: IEA electronic annotation

Associated genes (1):
- Fam111a (family with sequence similarity 111, member A): implicated via orthology, IEA based on FAM111A (Hsa)
